Transcription factor: VAX2 (ventral anterior homeobox 2)
Species: Homo sapiens
Database: ChEA3 tissue library, adipose
Content: genes co-expressed with the factor in samples of this tissue

Co-expressed genes (300):
PYCR3, DDX49, VPS37D, GJD3, UFSP1, TLCD1, YIF1B, GCAT, NCLN, MTFP1, ZNF837, RPP40, HPS6, PARS2, TTLL12, B3GALT6, LARS2, RPUSD1, MAP6D1, SNPH, C1orf53, ST6GALNAC4, ATAD3A, ARMC6, AP2S1,
DEAF1, ECE2, TP53I3, FAM53A, POLD2, ZNF771, SPINDOC, HACD1, RRP9, ESPNL, AP2A1, CDK5, SPHK2, XXYLT1, SNAP47, TMEM177, DPP3, MAPK12, CCDC85B, FBXW9, ALDH1B1, CBX8, SLC2A6, PIERCE1, C1QBP,
TRAF7, FAM86JP, PDSS1, DOLK, RPS2P32, APRT, MRPS12, GNB1L, ABHD8, ZMYND19, RPUSD2, FRMD8, DOLPP1, DDX28, BLOC1S4, ABCF2, PPP1R14B, SLC66A1, JMJD4, AEN, PINX1, CCT3, LRRC41, TIGD5, EXOSC4,
ALG1, SIGMAR1, EIPR1, TP53RK, MRPL37, VANGL1, CCDC134, DNAJA3, DDX31, YARS2, RPS19, SLC25A22, PGAP6, DVL2, HYAL3, MARS2, SHBG, RUVBL1, ELK1, RPL26L1, NACC1, FIBP, COA4, AP1S1, LONP1,
HARBI1, ALDOA, TIMM44, PRELID1P1, STK32C, BOP1, ZNF668, AIMP2, DIABLO, PUSL1, DPCD, UQCC4, RTL9, NCDN, VPS18, VPS25, XPNPEP1, FCRLB, YIF1A, EEF1A1P9, METRN, TIMM13, NME1, COMMD5, SARS2,
FLYWCH2, RSPH9, AC004967.7, RAC3, CCDC167, FARSA, TIMM22, PDF, RP5-994D16.12, ATP10A, RNF40, TBL2, MRPS16, PRDX4, RPL32P29, RP11-529K1.3, SLC25A15, TWF2, TBL3, SRPRB, THOP1, ZNHIT2, APEH, COPE, SHMT2,
TOMM5, ANKRD13B, WASF1, SESN2, TBCC, RPS10-NUDT3, RP11-463D19.2, MRM1, RUVBL2, FASTKD4, B3GAT3, B9D1, ENDOG, CLTCL1, CCDC71, RPS3AP5, FBXO10, TOMM34, ULBP3, RAP1GDS1, CIAPIN1, NOC2L, SAC3D1, FAAP100, MON1A,
ATP5MF-PTCD1, ENTR1, TSEN34, ISOC2, PSMG3, ITPA, TPI1P2, AHCY, PCYT2, YARS1, NHLRC1, SLX9, RRP1, NKIRAS2, SLC27A4, CFAP119, SHC1, TPGS1, GEMIN7, AARS2, ESRRA, FAHD1, NAIF1, LMAN2, COX10,
DNAJC11, SNX19P3, SLC35B2, LSM4, JPT1, TTI1, BOLA2, NSDHL, ATPAF2, CCT7, PHF23, MPV17L2, CDKN2A, PPAN, EARS2, TARBP2, MSL3B, ANKRD24, SLC61A1, NAT14, EEF1A1P22, MPG, CAPN5, GRWD1, RPS3AP47,
PSMD3, NRL, ZNF787, MRM3, GRPEL1, UQCRFS1P1, FASTKD5, TMEM115, CENPBD2P, SLC38A12, RAN, RTN4IP1, RP11-889L3.4, SPATA31H1, BCAT2, TRAF4, ZBTB42, COQ2, PTGES2, ADRM1, EIF4A1P4, DNAAF8, METAP1, SMG8, UBTD1,
RPP25L, PANO1, NIPSNAP1, POMGNT1, NOP2, AC129492.1, RP11-80H5.5, ABHD16B, AB019441.29, CTU1, HOXB6, POP7, PGAM1, NTMT1, OGFR, CBR1, RP11-234B24.6, MRPL14, ACY1, PMS2P7, TMEFF1, BBC3, FBXO46, TOB2P1, RP11-573D15.1,
CCNE1, ADCK5, LRRC8E, YRDC, SIL1, KLHL10, IPO4, GMPPA, ALKBH1, EMC8, ANKRD9, TNFSF9, EFNA4, TMEM97, TMED1, NR2F6, PITPNM1, SCAP, FERMT1, KCNK7, ALG12, EIF4A1P2, SUGCT, POLRMTP1, MCTS2
